GO term: alpha-mannosidase activity
Species: Canis lupus familiaris
Database: Gene Ontology annotations
Description: Catalysis of the hydrolysis of terminal, non-reducing alpha-D-mannose residues in alpha-D-mannosides.
Identifier: GO:0004559
Parent terms: is a mannosidase activity
Child terms with annotated genes: glycoprotein endo-alpha-1,2-mannosidase activity (1); mannosyl-oligosaccharide mannosidase activity (8)
Aspect: molecular function
Evidence codes: IBA biological aspect of ancestor; IEA electronic annotation

Genes annotated directly (3):
- MANEAL (mannosidase endo-alpha like): enables, IBA; IEA
- MAN2B1 (mannosidase alpha class 2B member 1): enables, IEA; IBA
- MANEA (mannosidase endo-alpha): enables, IBA; IEA

Genes annotated directly: enables, IEA (6):
A0A8I3N174 A0A8I3N1E5 EDEM3 MAN2A1 MAN2A2 MAN2C1

Further genes annotated to more specific terms (7):
EDEM1, EDEM2, LOC119873342, LOC480667, MAN1A1, MAN1A2, MAN1C1
